Organism: Macaca mulatta
Source: Gene Ontology annotations
Aspect: molecular function
Evidence codes: IBA biological aspect of ancestor; IEA electronic annotation

Genes annotated directly (1):
- ALDH7A1: enables, IEA; IBA

GO term: betaine-aldehyde dehydrogenase (NAD+) activity
Catalysis of the reaction: betaine aldehyde + NAD+ + H2O = betaine + NADH + H+.
Identifier: GO:0008802
Parent terms: is a aldehyde dehydrogenase (NAD+) activity
